Organism: Mus musculus
Source: miEAA, miRWalk Pathways mature

microRNAs (7):
mmu-miR-19b-3p, mmu-miR-324-3p, mmu-miR-301b-3p, mmu-miR-26a-5p, mmu-miR-362-5p, mmu-miR-340-5p, mmu-miR-124-3p

microRNA set: mmu04614 Renin angiotensin system
